increased cell population growth rate on fructose carbon source
Schizosaccharomyces pombe, PomBase single-locus phenotype annotations

A cell population phenotype in which a cell population in the vegetative growth phase of the life cycle grows at a faster rate than normal in a medium containing fructose as the carbon source.

Identifier: FYPO:0007370
Synonyms: fast cell population growth on fructose carbon source; increased vegetative cell population growth rate on fructose carbon source
Parent terms: is a increased cell population growth rate; is a increased vegetative cell population growth

Genes whose perturbation gives this phenotype (1):
- pyk1 (pyruvate kinase): pyk1-T343A (amino_acid_mutation, Not assayed or wild type, cell growth assay) PMID:32319721
